# hereditary spastic paraplegia 55

Organism: Homo sapiens
Source: Rat Genome Database disease ontology annotations
Evidence codes: IAGP association of genotype and phenotype

A hereditary spastic paraplegia that has material basis in mutation in the C12ORF65 gene on chromosome 12q24.

Genes annotated directly (1):
- MTRFR (mitochondrial translation release factor in rescue): IAGP from ClinVar; IAGP from OMIM; IAGP from ClinVar PMID:20598281; 2 more

Identifier: DOID:0110807
Synonyms: autosomal recessive spastic paraplegia 55; autosomal recessive spastic paraplegia type 55; SPG55
Parent terms: is a autosomal recessive disease; is a hereditary spastic paraplegia
